Organism: Homo sapiens
Source: MSigDB 2026.2.Hs, GO biological process

Members (1464):
ABCA2, ABCC8, ABI1, ABI2, ABI3, ABITRAM, ABL1, ABL2, ACAP3, ACP4, ACSL3, ACSL4, ACTB, ACTBL2, ACTG1, ACTL6B, ACTL8, ADAM17, ADAT2, ADAT3, ADCY10, ADCY6, ADCYAP1, ADGRB1, ADGRB3,
ADGRF1, ADGRG1, ADGRG6, ADGRL3, ADGRV1, ADNP, ADORA2A, ADRA2B, ADRA2C, AFG3L2, AGER, AGRN, AGTPBP1, AHI1, AIFM1, AKNA, AKT1, ALCAM, ALK, ALKAL1, ALKAL2, ALS2, ALX1, ALX3, ALX4,
AMIGO1, AMIGO3, ANAPC2, ANK3, ANKRD1, ANKRD24, ANKRD27, ANKS1A, ANO1, ANOS1, ANXA2, APBB1, APLP1, APLP2, APOA4, APOD, APOE, APP, APPL2, ARC, AREG, ARF4, ARF6, ARFGEF1, ARHGAP32,
ARHGAP33, ARHGAP35, ARHGAP4, ARHGAP44, ARHGEF10, ARHGEF2, ARHGEF25, ARHGEF40, ARK2C, ARL3, ARMCX5-GPRASP2, ARSB, ARTN, ARX, ASCL1, ASCL2, ASTN1, ASTN2, ATAT1, ATCAY, ATF1, ATF4, ATL1, ATOH1, ATOH7,
ATP1B2, ATP2B2, ATP7A, ATP8A2, ATP8B1, ATP9A, ATXN10, AUTS2, AVIL, AZU1, B2M, B4GALT5, B4GALT6, BAG5, BAIAP2, BBS4, BCCIP, BCHE, BCL11A, BDNF, BEND6, BHLHA15, BHLHE22, BHLHE23, BHLHE40,
BHLHE41, BICDL1, BIN1, BLOC1S1, BLOC1S2, BLOC1S3, BLOC1S4, BLOC1S5, BLOC1S6, BMAL1, BMP2, BMP5, BMP7, BMPR1A, BMPR2, BNIP3, BOC, BOK, BRINP1, BRINP2, BRINP3, BRSK1, BRSK2, BSG, BTBD1,
BTBD2, BTBD3, BTBD6, BTG2, BTG4, C12orf57, C1QA, C21orf91, C3, C5AR1, C9orf72, CACHD1, CACNG7, CADM4, CALR, CAMK1, CAMK1D, CAMK2A, CAMK2B, CAMK2G, CAMSAP1, CAMSAP2, CAMSAP3, CAPRIN1, CAPRIN2,
CARM1, CASP3, CASZ1, CBFA2T2, CBLN1, CCDC88A, CCK, CCL11, CCL2, CCL3, CCR2, CD38, CD3E, CD9, CDC20, CDC42, CDC50A, CDH1, CDH2, CDH23, CDHR1, CDHR2, CDK1, CDK16, CDK5,
CDK5R1, CDK5R2, CDK5RAP1, CDK5RAP2, CDK5RAP3, CDK6, CDKL3, CDKL5, CDKN2C, CDNF, CELSR1, CELSR2, CELSR3, CEND1, CEP290, CEP85L, CERS2, CFAP418, CFH, CFL1, CFLAR, CHAC1, CHD5, CHN1, CHODL,
CHRD, CHRM1, CHRNA3, CHRNA7, CHRNB2, CIB1, CIT, CLASP2, CLCF1, CLCN2, CLN5, CLRN2, CLSTN3, CLU, CNP, CNTF, CNTFR, CNTN1, CNTN2, CNTN4, CNTN5, CNTN6, CNTNAP1, CNTNAP2, COBL,
COL3A1, COPS2, CPEB3, CPNE1, CPNE5, CPNE6, CPNE8, CPNE9, CRB2, CREB1, CRKL, CRMP1, CRTAC1, CSF1, CSF1R, CSK, CSMD3, CSNK1D, CSPG5, CTF1, CTNNA1, CTNNA2, CTNNB1, CTNND2, CTTN,
CUL4B, CUL5, CUL7, CUX1, CUX2, CX3CL1, CX3CR1, CXCL12, CXCR4, CYFIP1, CYFIP2, DAAM2, DAB1, DAB2, DAB2IP, DAG1, DAGLA, DAGLB, DBN1, DBNL, DCC, DCDC2, DCHS1, DCHS2, DCLK1,
DCT, DCX, DDIT4, DDX56, DENND5A, DGKG, DGUOK, DHFR, DHFRP1, DHX36, DIAPH1, DICER1, DIP2A, DIP2B, DISC1, DISP3, DIXDC1, DKK1, DLG2, DLG4, DLG5, DLL1, DLL4, DLX1, DLX2,
DLX3, DMD, DNAAF4, DNER, DNM2, DNMT3A, DOCK10, DOCK7, DPYSL3, DPYSL5, DRAXIN, DRD1, DRD2, DRD3, DRGX, DSCAM, DSCAML1, DTNB, DTNBP1, DTX1, DUSP10, DUSP15, DVL1, DVL2, DVL3,
DYNLT1, DZANK1, E2F1, ECE1, ECT2, EDN1, EDN2, EDN3, EDNRA, EDNRB, EEF2, EEF2K, EFHC2, EFNA1, EFNA2, EFNA3, EFNA4, EFNA5, EFNB1, EFNB2, EFNB3, EGFR, EGR2, EHD1, EIF2AK4,
EIF2B1, EIF2B2, EIF2B3, EIF2B4, EIF2B5, ELP3, EMB, EML1, EMX1, EMX2, EN1, EN2, ENAH, ENC1, EOMES, EP300, EPB41L3, EPHA10, EPHA3, EPHA4, EPHA5, EPHA6, EPHA7, EPHA8, EPHB1,
EPHB2, EPHB3, EPHB6, EPO, EPOP, ERBB2, ERBB3, ERBB4, ERCC2, ERCC3, ERCC6, ESRP1, ESX1, ETV1, EVL, EZH2, F2, FA2H, FAIM2, FAM151B, FARP1, FARP2, FAT3, FAT4, FBLL1,
FBXO38, FBXO7, FBXW8, FES, FEZ1, FEZ2, FEZF1, FEZF2, FGF1, FGF10, FGF11, FGF12, FGF13, FGF14, FGF16, FGF17, FGF18, FGF19, FGF2, FGF20, FGF21, FGF22, FGF23, FGF3, FGF4,
FGF5, FGF6, FGF7, FGF8, FGF9, FGFR1, FGFR2, FIG4, FIGNL2, FKBP4, FLNA, FLRT1, FLRT3, FMR1, FOLR1, FOS, FOXA1, FOXA2, FOXB1, FOXN4, FOXO3, FOXO6, FOXP2, FPR2, FRMD7,
FRY, FRYL, FTSJ1, FUT9, FXR1, FXR2, FYN, FZD1, FZD10, FZD2, FZD3, FZD4, FZD5, FZD7, FZD8, GABRA5, GABRB1, GABRB2, GABRB3, GAK, GAP43, GAS7, GATA2, GBA2, GCM1,
GCM2, GDF11, GDF5, GDI1, GDNF, GDPD2, GDPD5, GFAP, GFI1, GFRA1, GFRA3, GHRL, GLI2, GOLGA4, GORASP1, GPC1, GPC2, GPER1, GPM6A, GPM6B, GPR157, GPR161, GPR17, GPR183, GPR37,
GPRASP3, GPRIN1, GPRIN2, GPRIN3, GRB2, GRID2, GRIN3A, GRIP1, GRM5, GRM7, GRN, GRXCR1, GSK3A, GSK3B, GSTP1, GSX1, GSX2, HAND2, HAP1, HDAC2, HDAC5, HDAC6, HDGFL3, HECW1, HECW2,
HELT, HES1, HES2, HES3, HES5, HES6, HES7, HEXB, HEY1, HEY2, HEYL, HIPK1, HIPK2, HLTF, HMCN2, HMGB1, HMGB2, HOOK3, HOXD3, HRAS, HS6ST1, HSP90AA1, HTT, ID1, ID2,
ID3, ID4, IDH2, IER2, IFNG, IFNGR1, IFT88, IGDCC4, IGF2BP1, IGLON5, IGSF10, IGSF9, IL15RA, IL1B, IL1RAPL1, IL2, IL33, IL34, IL6, IMPACT, INHBA, INPP5F, INS, INSM1, INSM2,
IQSEC1, IRX1, IRX2, IRX3, IRX4, IRX5, IRX6, ISL1, ISL2, ISLR, ISLR2, ISX, ITGA1, ITGA4, ITGA6, ITM2C, ITSN1, ITSN2, JAG2, JAK2, JUP, KALRN, KANK1, KAT2B, KAT5,
KAT8, KATNB1, KCNA1, KCNB1, KCNIP2, KCNQ1, KCTD11, KCTD12, KDM1A, KHDC3L, KIAA0319, KIAA0319L, KIAA1755, KIDINS220, KIF13B, KIF1A, KIF20B, KIF21A, KIF26A, KIF5C, KIFBP, KIT, KLF7, KLHL1, KLK6,
KLK8, KNDC1, KREMEN1, L1CAM, LAMA2, LAMB1, LDB1, LDLR, LEF1, LEMD2, LGI1, LGI4, LGR6, LHX1, LHX2, LHX3, LHX4, LHX5, LHX6, LHX8, LHX9, LIG4, LIMK1, LINGO1, LLGL1,
LLPH, LMO4, LMX1A, LMX1B, LONRF2, LPAR1, LRP1, LRP12, LRP2, LRP4, LRP6, LRP8, LRRC4C, LRRC7, LRRK2, LST1, LTA, LTK, LYN, LYPLA2, LZTS1, LZTS3, MACF1, MAG, MAGI2,
MANF, MAP1A, MAP1B, MAP1S, MAP2, MAP2K1, MAP3K13, MAP4, MAP6, MAP7D2, MAPK1, MAPK3, MAPK8IP2, MAPK8IP3, MAPRE3, MAPT, MARCKS, MARK1, MARK2, MBD1, MBOAT1, MBOAT7, MCF2, MDGA1, MDGA2,
MDK, MDM2, MECP2, MED1, MEF2A, MEF2C, MEGF8, MESP1, MEST, MET, METRN, METTL14, METTL3, MFSD2A, MGARP, MICALL1, MICALL2, MICOS10-NBL1, MINAR1, MINK1, MIOS, MIR125A, MIR125B1, MIR133B, MIR137,
MIR142, MIR146A, MIR181B1, MIR181C, MIR200C, MIR210, MIR219A1, MIR221, MIR222, MIR26A1, MIR431, MIR511, MMD, MMD2, MME, MMP14, MMP2, MMP24, MNX1, MOSMO, MOV10, MPDZ, MT3, MTCH1, MTPN,
MTR, MUL1, MXRA8, MYB, MYCBP2, MYEF2, MYLIP, MYO16, MYO3B, MYO6, MYO7A, MYO9A, MYOC, MYOT, MYPN, MYRF, MYT1L, NAP1L1, NAP1L2, NAV1, NAV2, NAV3, NBL1, NCAM1, NCDN,
NCKAP1, NCKAP1L, NCKIPSD, NCMAP, NCOA1, NCS1, NDE1, NDEL1, NDNF, NDRG1, NDRG4, NDUFS2, NECTIN1, NEDD4, NEDD4L, NEFH, NEGR1, NELL2, NEO1, NEU4, NEURL1, NEUROD1, NEUROD2, NEUROD4, NEUROD6,
NEUROG1, NEUROG2, NEUROG3, NEXMIF, NEXN, NF1, NF2, NFASC, NFE2L2, NFIB, NGEF, NGF, NIF3L1, NIPBL, NKD1, NKX2-5, NKX6-1, NLGN1, NLGN2, NLGN3, NLGN4X, NMNAT2, NNAT, NOG, NOP56,
NOP58, NOS1, NOTCH1, NOTCH2, NOTCH3, NOTO, NOVA2, NPR2, NPTN, NPTX1, NPY, NR1D1, NR2E3, NR2F1, NR3C1, NR4A2, NR5A2, NRBP2, NRCAM, NRDC, NREP, NRL, NRN1, NRN1L, NRP1,
NRP2, NRROS, NRTN, NRXN1, NRXN3, NSMF, NSUN5, NTF3, NTF4, NTM, NTN1, NTN3, NTN4, NTN5, NTNG1, NTNG2, NTRK1, NTRK2, NTRK3, NUMB, NUMBL, NYAP1, NYAP2, OBSL1, OGDH,
OLFM1, OLFM3, OLIG1, OLIG2, OLIG3, OMG, OMP, OPALIN, OPCML, OPHN1, OPRM1, OSTN, OTOGL, OTP, OTX2, P2RX4, P2RY1, P2RY12, P3H1, PACSIN1, PAFAH1B1, PAK1, PAK2, PAK3, PALLD,
PALS1, PAQR3, PARD3, PARD6B, PARP6, PAX2, PAX4, PAX6, PBX1, PBX2, PBX3, PBX4, PCARE, PCDH12, PCM1, PCP4, PCSK9, PDLIM5, PDZD7, PDZD8, PENK, PER2, PEX13, PGBD1, PGRMC1,
PHACTR1, PHOX2A, PHOX2B, PI4KA, PICK1, PIN1, PITPNA, PITX2, PITX3, PLA2G10, PLA2G3, PLAA, PLAG1, PLEC, PLEKHG4, PLEKHG4B, PLK5, PLP1, PLPPR4, PLPPR5, PLS1, PLXNA1, PLXNA3, PLXNA4, PLXNB1,
PLXNB2, PLXNB3, PLXNC1, PLXND1, PMP22, POMGNT2, POSTN, POTEE, POTEF, POTEI, POTEJ, POTEKP, POU3F2, POU4F1, POU4F2, PPFIA2, PPP1CC, PPP1R12A, PPP1R12B, PPP1R12C, PPP1R8, PPP1R9A, PPP1R9B, PPP2R3A, PPP3CB,
PPT1, PQBP1, PRAG1, PRDM12, PRDM13, PREX1, PRICKLE1, PRICKLE2, PRKCA, PRKCH, PRKCI, PRKCQ, PRKD1, PRKG1, PRKN, PRMT1, PRMT5, PRNP, PROM1, PROX1, PRTG, PRUNE1, PRX, PSD, PSEN1,
PSPN, PTBP1, PTCH1, PTEN, PTF1A, PTK2, PTK2B, PTK6, PTK7, PTN, PTPN1, PTPN9, PTPRB, PTPRD, PTPRG, PTPRH, PTPRJ, PTPRK, PTPRM, PTPRO, PTPRS, PTPRT, PTPRU, PTPRZ1, PUM2,
QKI, RAB10, RAB11A, RAB13, RAB17, RAB21, RAB29, RAB35, RAB37, RAB3A, RAB6A, RAB6B, RAB8A, RAC1, RAC3, RACGAP1, RAF1, RAP1A, RAP1GAP, RAP2A, RAPGEF1, RAPGEF2, RAPGEF6, RARA, RASAL1,
RASGRF1, RASSF10, RB1, RDH13, RELN, REST, RET, RETREG3, RFX6, RGMA, RGS14, RGS2, RHBDF2, RHOA, RHOXF1, RHOXF2, RHOXF2B, RIC1, RIMS1, RIMS2, RIT2, RITA1, RLIM, RMP64, RND1,
RNF10, RNF112, RNF157, RNF6, RNF7, ROBO1, ROBO2, ROBO3, ROBO4, ROCK1, ROGDI, RORB, RP1, RP1L1, RPGR, RPS6KA5, RTCA, RTN1, RTN2, RTN3, RTN4, RTN4IP1, RTN4R, RTN4RL1, RTN4RL2,
RUFY3, RUNX1, RUNX2, RUNX3, RYK, S100A10, S100A6, S100A9, S100B, S1PR1, SALL1, SAMD11, SAMD14, SAMD7, SARM1, SCARB2, SCARF1, SCLT1, SCN11A, SCN1B, SCYL2, SDC2, SDCCAG8, SDK2, SEMA3A,
SEMA3B, SEMA3C, SEMA3D, SEMA3E, SEMA3F, SEMA3G, SEMA4A, SEMA4B, SEMA4C, SEMA4D, SEMA4F, SEMA4G, SEMA5A, SEMA5B, SEMA6A, SEMA6B, SEMA6C, SEMA6D, SEMA7A, SEPTIN14, SEPTIN4, SERPINE2, SERPINF1, SERPINI1, SERTM2,
SETX, SEZ6, SF3A2, SFRP1, SFRP2, SGK1, SH3GL2, SH3GL3, SH3RF1, SHANK1, SHANK3, SHH, SHOC2, SHOX2, SHTN1, SIAH1, SIN3A, SIPA1L1, SIRT2, SIX1, SIX3, SIX4, SKI, SKIL, SLC12A5,
SLC1A1, SLC23A2, SLC25A46, SLC30A1, SLC39A12, SLC44A4, SLC45A3, SLC4A7, SLC6A4, SLC7A5, SLC8A3, SLC9A6, SLIT1, SLIT2, SLIT3, SLITRK1, SLITRK2, SLITRK3, SLITRK4, SLITRK5, SLITRK6, SMAD1, SMAD3, SMAD4, SMARCA1,
SMARCD3, SMIM45, SMN1, SMN2, SMO, SMURF1, SNAP25, SNAPIN, SNPH, SNU13, SNW1, SNX3, SNX32, SOCS7, SOD1, SORL1, SOS1, SOX1, SOX10, SOX11, SOX12, SOX13, SOX14, SOX15, SOX2,
SOX21, SOX3, SOX4, SOX5, SOX6, SOX8, SOX9, SPAST, SPEN, SPG11, SPINK5, SPINT1, SPOCK1, SPP1, SPRY3, SPTBN4, SRCIN1, SRF, SRGAP2, SRGAP2C, SRRM4, SS18L1, SSNA1, ST8SIA2, STAP1,
STAT3, STAU2, STK11, STK24, STMN1, STMN2, STMN3, STMN4, STMND1, STRC, STRN, STX1B, STX3, STXBP1, STYXL1, SULT4A1, SUN1, SUN2, SVBP, SYT1, SYT17, SYT2, SYT3, SYT4, SZT2,
TACC1, TACC2, TACC3, TAFA1, TANC2, TAOK1, TAOK2, TBC1D23, TBC1D24, TBCD, TBR1, TBX2, TBX20, TCF3, TCF4, TDP2, TEAD3, TENM1, TENM2, TENM3, TENM4, TGFB1, TGFB2, TGFBR1, TGM2,
TH, THOC2, THY1, TIAM1, TIAM2, TLR2, TMEM106B, TMEM108, TMEM132E, TMEM216, TMEM98, TNF, TNFRSF1A, TNFRSF1B, TNFRSF21, TNIK, TNN, TNR, TNXB, TOPORS, TOR1A, TOX, TPPP, TPRN, TRAK1,
TRAK2, TRAPPC4, TREM2, TRIM11, TRIM32, TRIM46, TRIO, TRPC5, TRPV2, TRPV4, TSC22D4, TSKU, TSPO, TTBK1, TUBA1A, TUBA1B, TUBA1C, TUBA4A, TUBB2A, TUBB2B, TUBB3, TUBGCP2, TULP1, TUNAR, TWF2,
UBB, UCN, UGCG, UGDH, UGT8, UHMK1, ULK1, ULK2, ULK4, UNC13A, UNC5A, UNC5B, UNC5C, UNC5D, UNK, UQCRQ, USH1C, USH2A, USP33, USP9X, VANGL2, VAPA, VASH2, VASP, VAX1,
VAX2, VCAM1, VCAN, VEGFA, VEGFD, VIM, VLDLR, VPS13B, VPS54, VRK1, VSX1, VTN, VWC2, VXN, WASF1, WASHC5, WASL, WDR62, WHRN, WNK1, WNT1, WNT10A, WNT10B, WNT11, WNT16,
WNT2, WNT2B, WNT3, WNT3A, WNT4, WNT5A, WNT5B, WNT6, WNT7A, WNT7B, WNT8A, WNT8B, WNT9A, WNT9B, XBP1, XRN2, YAP1, YTHDF1, YTHDF2, YWHAG, YWHAH, YWHAZ, ZC4H2, ZDHHC15, ZDHHC17,
ZEB1, ZFYVE27, ZHX2, ZIC3, ZMIZ1, ZMYND8, ZNF296, ZNF335, ZNF365, ZNF488, ZNF609, ZNF804A, ZPR1, ZSWIM6

Set: GOBP_NEUROGENESIS
neurogenesis
Exact source: GO:0022008
